Organism: Mus musculus
Source: Alliance of Genome Resources disease annotations
Evidence codes: IEA electronic annotation; TAS traceable author statement

Associated genes (1):
- Clcn7 (chloride channel, voltage-sensitive 7): implicated, TAS (Clcn7<tm1.1Mawa>) PMID:28942122; TAS (Clcn7<tm1.1Teti>) PMID:24185277; TAS (Clcn7<tm1.1Aros>) PMID:30865697; 1 more | implicated via orthology, IEA based on CLCN7 (Hsa)

Disease: autosomal dominant osteopetrosis 2
An osteopetrosis characterized by autosomal dominant inheritance of sclerosis predominantly involving the spine, the pelvis, and the skull base, bone fragility and dental abscesses that has material basis in mutation in the CLCN7 gene on chromosome 16p13.
Identifier: DOID:0110938
Synonyms: Albers-Schonberg osteopetrosis; autosomal dominant osteopetrosis type 2; autosomal dominant osteopetrosis, type II; OPTA2
Parent terms: is a autosomal dominant disease; is a spinal disease; is a osteopetrosis
